microRNA set: SNORD109A
Species: Homo sapiens
Database: miEAA, NPInter mature

microRNAs (7):
hsa-miR-1299, hsa-miR-136-3p, hsa-miR-2114-3p, hsa-miR-4330, hsa-miR-489-3p, hsa-miR-514a-3p, hsa-miR-944
